Inflammatory abnormality of the skin
Homo sapiens, Human Phenotype Ontology gene annotations

The presence of inflammation of the skin. That is, an abnormality of the skin resulting from the local accumulation of fluid, plasma proteins, and leukocytes.

Identifier: HP:0011123
Synonyms: Abnormal tendency to infections of the skin; Skin inflammation
Parent terms: is a Abnormal skin physiology; is a Increased inflammatory response
Child terms with annotated genes: Eczematoid dermatitis (212); Skin rash (176); Erythroderma (70); Erysipelas (8); Acne (70); Psoriasiform dermatitis (37); Crusting erythematous dermatitis (3); Chilblains (13); Erythema nodosum (28); Perifolliculitis (2); Folliculitis (13); Superficial dermal perivascular inflammatory infiltrate (4); Deep dermal perivascular inflammatory infiltrate (1); Neutrophilic infiltration of the skin (6); Cutaneous abscess (35); Eosinophilic dermal infiltration (3); Unusual skin infection (170); Pustule (45)
Further genes annotated only to more specific terms: 546

Genes with this phenotype in their diseases (13):
- ACADVL (acyl-CoA dehydrogenase very long chain): Very long chain acyl-CoA dehydrogenase deficiency (ORPHA:26793, very rare)
- ADA (adenosine deaminase): T-B-NK- severe combined immunodeficiency due to adenosine deaminase deficiency (ORPHA:277, frequent); severe combined immunodeficiency, autosomal recessive, T cell-negative, B cell-negative, NK cell-negative, due to adenosine deaminase deficiency (OMIM:102700, 1/1)
- B4GALT1 (beta-1,4-galactosyltransferase 1): B4GALT1-CDG (ORPHA:79332, occasional)
- BCKDK (branched chain keto acid dehydrogenase kinase): branched-chain keto acid dehydrogenase kinase deficiency (OMIM:614923, 3/17)
- DOLK (dolichol kinase): DK1-congenital disorder of glycosylation (OMIM:610768, 1/4)
- FOXP3 (forkhead box P3): Immune dysregulation-polyendocrinopathy-enteropathy-X-linked syndrome (ORPHA:37042, frequent)
- LPIN2 (lipin 2): Majeed syndrome (OMIM:609628); Majeed syndrome (ORPHA:77297, occasional)
- NOD2 (nucleotide binding oligomerization domain containing 2): YAO SYNDROME (OMIM:617321, 29/32)
- PNPLA2 (patatin like domain 2, triacylglycerol lipase): Primary triglyceride deposit cardiomyovasculopathy (ORPHA:565612, occasional)
- SLURP1 (secreted LY6/PLAUR domain containing 1): Mal de Meleda (ORPHA:87503, very frequent)
- STAT1 (signal transducer and activator of transcription 1): STAT1-related autoimmune enteropathy and endocrinopathy-susceptibility to chronic infections syndrome (ORPHA:391487, frequent)
- TBK1 (TANK binding kinase 1): autoinflammation with arthritis and vasculitis (OMIM:620880, 1/1)
- UBA1 (ubiquitin like modifier activating enzyme 1): VEXAS syndrome (OMIM:301054)
